Organism: Caenorhabditis elegans
Source: Alliance of Genome Resources disease annotations
Evidence codes: IEA electronic annotation; IMP mutant phenotype

Associated genes (117):
- aat-1 (Large neutral amino acids transporter small subunit 1): implicated via orthology, IEA based on Slc7a5 (Mmu)
- aat-2 (Amino Acid Transporter): implicated via orthology, IEA based on Slc7a5 (Mmu)
- aat-3 (Large neutral amino acids transporter small subunit 1): implicated via orthology, IEA based on Slc7a5 (Mmu)
- abt-4 (ABC transporter domain-containing protein): implicated via orthology, IEA based on Abca3 (Dme)
- alh-1 (Aldehyde dehydrogenase domain-containing protein;aldehyde dehydrogenase (NAD(+))): implicated, IMP (sy899) PMID:33474529
- alh-3 (10-formyltetrahydrofolate dehydrogenase): implicated via orthology, IEA based on ALDH1L1 (Hsa)
- amx-2 (monoamine oxidase): implicated via orthology, IEA based on MAOA (Hsa)
- apa-2 (AP-2 complex subunit alpha): implicated via orthology, IEA based on ap2a1 (Dre)
- aps-2 (AP complex subunit sigma): implicated via orthology, IEA based on ap2s1 (Dre)
- bcl-11 (C2H2-type domain-containing protein): implicated via orthology, IEA based on BCL11A (Hsa)
- cbp-1 (Protein cbp-1): implicated via orthology, IEA based on Crebbp (Mmu)
- ceh-13 (Homeobox protein ceh-13): implicated via orthology, IEA based on HOXA1 (Hsa)
- ceh-16 (Homeobox protein engrailed-like ceh-16): implicated via orthology, IEA based on En2 (Mmu)
- chd-1 (Chromodomain-helicase-DNA-binding protein 1): implicated via orthology, IEA based on Chd1 (Dme)
- chd-7 (Chromodomain and Helicase Domain protein): implicated via orthology, IEA based on Chd8 (Mmu), kis (Dme)
- cnt-2 (Arf-GAP with ANK repeat and PH domain-containing protein cnt-2): implicated via orthology, IEA based on CenG1A (Dme)
- cul-3 (Cullin family profile domain-containing protein;Cullin neddylation domain-containing protein;Cullin-3): implicated via orthology, IEA based on Cul3 (Dme)
- daf-12 (Nuclear hormone receptor HR3;Nuclear hormone receptor family member daf-12): implicated via orthology, IEA based on VDR (Hsa)
- daf-18 (Phosphatidylinositol 3,4,5-trisphosphate 3-phosphatase and dual-specificity protein phosphatase daf-18): implicated via orthology, IEA based on Pten (Mmu)
- dat-1 (Sodium-dependent dopamine transporter): implicated via orthology, IEA based on DAT (Dme), SLC6A3 (Hsa)
- dlg-1 (Disks large homolog 1): implicated via orthology, IEA based on Dlg4 (Mmu), dlg1 (Dme)
- dyn-1 (Dynamin): implicated via orthology, IEA based on shi (Dme)
- efr-3 (Protein EFR3 homolog): implicated via orthology, IEA based on EFR3 (Sce)
- elpc-2 (Elongator complex protein 2): implicated via orthology, IEA based on Elp2 (Mmu)
- F11E6.8 (Protein kinase domain-containing protein;Serine-threonine/tyrosine-protein kinase catalytic domain-containing protein): implicated via orthology, IEA based on Met (Mmu)
- F49D11.10 (WD_REPEATS_REGION domain-containing protein): implicated via orthology, IEA based on NAN1 (Sce)
- F53E2.2 (Actin-depolymerizing factor 1): implicated via orthology, IEA based on tsr (Dme)
- F59F5.3 (Protein kinase domain-containing protein): implicated via orthology, IEA based on Pdgfrb (Mmu)
- fkh-7 (Fork-head domain-containing protein): implicated via orthology, IEA based on FOXP2 (Hsa)
- frm-4 (FERM domain-containing protein): implicated via orthology, IEA based on Frmd5 (Mmu)
- gab-1 (Gamma-aminobutyric acid receptor subunit beta): implicated via orthology, IEA based on Gabrb3 (Mmu)
- gex-2 (Cytoplasmic FMR1-interacting protein homolog): implicated via orthology, IEA based on CYFIP1 (Hsa) | marker via orthology, IEA based on CYFIP1 (Hsa)
- grd-1 (Ground-like domain-containing protein): marker via orthology, IEA based on IHH (Hsa)
- grd-11 (GRounDhog (hedgehog-like family)): marker via orthology, IEA based on IHH (Hsa)
- grd-2 (Ground-like domain-containing protein): marker via orthology, IEA based on IHH (Hsa)
- gst-10 (Glutathione S-transferase P 10;glutathione transferase): implicated via orthology, IEA based on Gstm1 (Mmu)
- gst-19 (glutathione transferase): implicated via orthology, IEA based on Gstm1 (Mmu)
- gst-23 (Glutathione S-transferase): implicated via orthology, IEA based on Gstm1 (Mmu)
- hmp-2 (Armadillo/beta-catenin-like repeat protein;Beta-catenin-like protein hmp-2): implicated via orthology, IEA based on Ctnnb1 (Mmu)
- hog-1 (HintN domain-containing protein): marker via orthology, IEA based on IHH (Hsa)
- hpo-29 (N-alpha-acetyltransferase 16, NatA auxiliary subunit): implicated via orthology, IEA based on NAT1 (Sce)
- hst-1 (Heparan sulfate N-sulfotransferase 1): implicated via orthology, IEA based on sfl (Dme)
- ife-1 (Eukaryotic translation initiation factor 4E-1;eIF-4F 25 kDa subunit): implicated via orthology, IEA based on CDC33 (Sce), Eif4e (Mmu)
- ife-2 (Eukaryotic translation initiation factor 4E-2): implicated via orthology, IEA based on CDC33 (Sce), Eif4e (Mmu)
- ife-3 (Eukaryotic translation initiation factor 4E-3): implicated via orthology, IEA based on CDC33 (Sce), Eif4e (Mmu)
- ife-5 (Eukaryotic translation initiation factor 4E-5): implicated via orthology, IEA based on CDC33 (Sce), Eif4e (Mmu)
- itr-1 (Inositol 1,4,5-trisphosphate receptor itr-1): implicated via orthology, IEA based on Itpr3 (Mmu)
- jac-1 (Fibronectin type-III domain-containing protein;Juxtamembrane domain-associated catenin): implicated via orthology, IEA based on p120ctn (Dme)
- jhdm-1 (JmjC domain-containing histone demethylation protein 1): implicated via orthology, IEA based on KDM2A (Hsa)
- K02F3.2 (putative calcium-binding mitochondrial carrier K02F3.2): marker via orthology, IEA based on SLC25A12 (Hsa)
- K03B8.6 (uncharacterized protein): implicated via orthology, IEA based on MMP9 (Hsa)
- kin-18 (Serine/threonine-protein kinase SULU): implicated via orthology, IEA based on Tao (Dme)
- lad-2 (Ig-like domain-containing protein;Neuroglian): implicated via orthology, IEA based on Nrcam (Mmu)
- lam-2 (Laminin-like protein lam-2): implicated via orthology, IEA based on LanB2 (Dme)
- let-526 (ARID domain-containing protein): implicated via orthology, IEA based on Arid1b (Mmu)
- lin-2 (Protein lin-2): implicated, IMP PMID:26575289 | implicated via orthology, IEA based on CASK (Dme)
- lin-59 (putative histone-lysine N-methyltransferase lin-59): implicated via orthology, IEA based on ash1 (Dme)
- mbk-1 (Dual specificity tyrosine-phosphorylation-regulated kinase mbk-1): implicated via orthology, IEA based on DYRK1A (Hsa), dyrk1aa (Dre)
- mef-2 (MEF2 transcription factor homolog): implicated, IMP PMID:22859820
- mls-1 (T-box transcription factor mls-1): implicated via orthology, IEA based on Tbx1 (Mmu), org-1 (Dme)
- mocs-1 (Molybdenum cofactor sulfurase): implicated, IMP (ok3439) PMID:26239292
- mod-5 (Transporter): implicated via orthology, IEA based on Slc6a4 (Mmu)
- mpk-1 (Mitogen-activated protein kinase mpk-1): implicated via orthology, IEA based on Mapk1 (Mmu)
- nhr-48 (Nuclear hormone receptor family member nhr-48;Nuclear receptor domain-containing protein): implicated via orthology, IEA based on VDR (Hsa)
- nhx-5 (Sodium/hydrogen exchanger): implicated via orthology, IEA based on Nhe3 (Dme), Slc9a9 (Mmu)
- nlg-1 (Carboxylesterase type B domain-containing protein;Neuroligin-1): implicated, IMP PMID:22723984; IMP (ok259) PMID:22723984; IMP (ok259) PMID:26575289; 2 more | implicated via orthology, IEA based on Nlg1 (Dme), Nlg2 (Dme), Nlg3 (Dme), Nlg4 (Dme), Nlgn1 (Mmu),
- nlr-1 (Neurexin like receptor 1): implicated via orthology, IEA based on CNTNAP2 (Hsa), Cntnap2 (Mmu), Cntnap2 (Rno), Nrx-IV (Dme)
- nmr-1 (LITAF domain-containing protein): implicated via orthology, IEA based on Grin1 (Mmu)
- npr-24 (G-protein coupled receptors family 1 profile domain-containing protein): implicated via orthology, IEA based on Oprm1 (Mmu) | marker via orthology, IEA based on OPRL1 (Hsa), OPRM1 (Hsa)
- npr-28 (G-protein coupled receptors family 1 profile domain-containing protein): marker via orthology, IEA based on OPRL1 (Hsa), OPRM1 (Hsa)
- nre-1: implicated, IMP PMID:22723984
- nrx-1 (Neurexin-3-beta): implicated, IMP (nu485) PMID:26575289; IMP PMID:22859820 | implicated via orthology, IEA based on NRXN1 (Hsa), Nrx-1 (Dme), Nrxn1 (Mmu), Nrxn1 (Rno), Nrxn2 (M
- nsf-1 (Vesicle-fusing ATPase): implicated via orthology, IEA based on Nsf (Mmu)
- ntr-1 (G-protein coupled receptors family 1 profile domain-containing protein;Nematocin receptor 1): implicated via orthology, IEA based on AVPR1B (Hsa)
- ntr-2 (Nematocin receptor 2): implicated via orthology, IEA based on AVPR1B (Hsa)
- pak-1 (Serine/threonine-protein kinase pak-1): implicated via orthology, IEA based on Pak (Dme), Pak2 (Mmu)
- pash-1 (DRBM domain-containing protein): implicated via orthology, IEA based on pasha (Dme)
- pat-2 (Integrin alpha pat-2): implicated via orthology, IEA based on ITGA4 (Hsa)
- pdk-1 (3-phosphoinositide-dependent protein kinase 1): implicated via orthology, IEA based on Pdk1 (Dme)
- prkl-1 (LIM zinc-binding domain-containing protein): implicated via orthology, IEA based on Prickle1 (Mmu)
- qua-1 (Protein qua-1): marker via orthology, IEA based on IHH (Hsa)
- rbr-2 (Lysine-specific demethylase rbr-2): implicated via orthology, IEA based on Kdm5 (Dme)
- rib-1 (Exostosin-1 homolog): implicated via orthology, IEA based on Ext1 (Mmu)
- row-1 (C2H2-type domain-containing protein): implicated via orthology, IEA based on row (Dme)
- rrc-1 (GTPase-activating protein rrc-1): implicated via orthology, IEA based on Arhgap32 (Mmu)
- rsp-7 (putative splicing factor, arginine/serine-rich 7): marker via orthology, IEA based on SRSF11 (Hsa)
- sad-1 (Serine/threonine kinase SAD-1): implicated via orthology, IEA based on brsk2b (Dre)
- sam-10 (Single-stranded DNA-binding protein homolog sam-10): implicated via orthology, IEA based on Ssdp (Dme)
- scm-1 (Secretory carrier-associated membrane protein): implicated via orthology, IEA based on Scamp (Dme)
- sec-12 (WD_REPEATS_REGION domain-containing protein): implicated via orthology, IEA based on SEC12 (Sce)
- sel-2 (Putative neurobeachin homolog): implicated via orthology, IEA based on Nbea (Mmu), rg (Dme) | implicated, IMP PMID:17215302
- ser-1 (G-protein coupled receptors family 1 profile domain-containing protein): implicated via orthology, IEA based on 5-HT2B (Dme)
- set-4 (Histone-lysine N-methyltransferase Suv4-20): implicated via orthology, IEA based on Hmt4-20 (Dme)
- shl-1 (BTB domain-containing protein): implicated via orthology, IEA based on KCND3 (Hsa)
- shn-1 (Protein shank): implicated via orthology, IEA based on Shank2 (Mmu), Shank2 (Rno), Shank3 (Mmu), shank3b (Dre) | implicated, IMP PMID:22068627
- snn-1 (ATP-grasp domain-containing protein): implicated via orthology, IEA based on Syn1 (Mmu), Syn2 (Mmu), Syn3 (Mmu)
- spc-1 (Spectrin alpha chain): implicated via orthology, IEA based on α-Spec (Dme)
- tbx-7 (Putative T-box protein 7): implicated via orthology, IEA based on org-1 (Dme)
- tbx-9 (T-box transcription factor tbx-9): implicated via orthology, IEA based on Tbx1 (Mmu)
- tph-1 (Biopterin-dependent aromatic amino acid hydroxylase family profile domain-containing protein): implicated via orthology, IEA based on Trhn (Dme)
- trp-2 (Transient receptor ion channel domain-containing protein): implicated via orthology, IEA based on Trpγ (Dme)
- unc-10 (Rab-3-interacting molecule unc-10): implicated via orthology, IEA based on Rim (Dme)
- unc-25 (Glutamate decarboxylase;Glutamate decarboxylase 1): marker via orthology, IEA based on Gad1 (Rno), Gad2 (Rno)
- unc-29 (Acetylcholine receptor subunit beta-type unc-29): implicated via orthology, IEA based on Chrnb2 (Mmu)
- unc-31 (Calcium-dependent secretion activator): implicated via orthology, IEA based on Cadps2 (Mmu)
- unc-38 (Acetylcholine receptor subunit alpha-type unc-38): implicated via orthology, IEA based on Chrnb2 (Mmu)
- unc-43 (Calcium/calmodulin-dependent protein kinase II association-domain domain-containing protein;Calcium/calmodulin-dependent protein kinase type II): implicated via orthology, IEA based on Camk2a (Mmu)
- unc-63 (Acetylcholine receptor subunit alpha-type unc-63): implicated via orthology, IEA based on Chrnb2 (Mmu)
- vrk-1 (Serine/threonine-protein kinase VRK1): implicated via orthology, IEA based on Vrk3 (Mmu)
- wdfy-3 (WD repeat and FYVE domain-containing protein 3): implicated via orthology, IEA based on Wdfy3 (Mmu), bchs (Dme)
- wrt-1 (Warthog protein 1 N-product): marker via orthology, IEA based on SHH (Hsa); IEA based on IHH (Hsa), SHH (Hsa)
- wrt-4 (Warthog protein 4 N-product): marker via orthology, IEA based on IHH (Hsa), SHH (Hsa); IEA based on SHH (Hsa)
- wrt-6 (Warthog protein 6 N-product): marker via orthology, IEA based on SHH (Hsa)
- wrt-7 (Warthog protein 1): marker via orthology, IEA based on SHH (Hsa); IEA based on IHH (Hsa), SHH (Hsa)
- wrt-8 (Warthog protein 8 N-product): marker via orthology, IEA based on IHH (Hsa), SHH (Hsa); IEA based on SHH (Hsa)
- Y47D3A.21 (Density-regulated protein homolog): implicated via orthology, IEA based on TMA22 (Sce)
- Y67D2.2 (Ubiquitin carboxyl-terminal hydrolase): implicated via orthology, IEA based on USP30 (Hsa)

Further genes annotated to more specific terms (77):
adsl-1, age-1, agns-1, aldo-1, aldo-2, atx-2, B0281.5, B0281.6, C40A11.2, C40A11.3, C40A11.4, C40A11.6, C40A11.7, cest-7, cor-1, dab-1, egl-19, epac-1, F22E5.12, F22E5.6, F22E5.8, F37A8.5, gbh-2, gldi-2, hsp-60,
jmjd-2, K02F6.5, K02F6.8, K09A9.6, klp-11, kqt-1, lam-1, let-60, lgc-36, lgc-37, met-2, metr-1, mgl-3, nova-1, pgrn-1, pisy-1, pph-4.1, pph-4.2, ptr-11, ptr-12, ptr-13, ptr-14, ptr-15, ptr-16, ptr-17,
ptr-18, ptr-20, ptr-21, ptr-22, ptr-3, ptr-4, ptr-5, ptr-8, rbf-1, rpl-10L, sdz-35, set-28, snb-1, T05E12.3, T08G3.13, tufm-1, unc-44, unc-49, vab-3, ZC239.14, ZC239.15, ZC239.16, ZC239.17, ZC239.3, ZC239.4,
ZC239.5, ZK632.14

Disease: autism spectrum disorder
A pervasive developmental disorder that is a spectrum of psychological conditions. The disease has symptom widespread abnormalities of social interactions and communication, has symptom severely restricted interests and has symptom highly repetitive behavior.
Identifier: DOID:0060041
Synonyms: ASD; Autism Spectrum Disorders
Parent terms: is a pervasive developmental disorder
Child terms with annotated genes: Asperger syndrome (1); autistic disorder (98)
